Myeloid cells in Adrenal
Homo sapiens, Enrichr library Descartes Cell Types and Tissue 2021

Set type: marker genes of a cell type
Resource: https://descartes.brotmanbaty.org/bbi/human-gene-expression-during-development/

Genes (178):
LILRA2, KCNK13, CD300C, TMEM236, IER3, TLR1, ITGAX, MRC1, NAIP, PTAFR, FPR3, SIGLEC10, FLT3, HK3, HCK, FGL1, LILRB5, HLA-DRB1, TIMD4, NOD2, FAM20A, SMIM35, MARCO, P2RY13, FCGBP,
PDCD1LG2, CD68, CCDC200, SIGLEC5, SIRPB1, FCN1, LILRB2, ADAP2, ANKRD22, ZMYND15, MSR1, LACC1, SLCO2B1, SCIMP, IGSF6, HLA-DQA1, LILRB4, TLR5, IFNGR1, C1QC, RN7SL297P, KCNE1, ADAM28, CD163L1, CCDC26,
MS4A4E, IL10, SIGLEC1, IL1RN, ADORA3, RNF135, KCNJ5-AS1, HLA-DMA, CD80, TLR2, FPR1, CST3, RIPK3, TRIM50, HLA-DQB1, CD163, RGS1, CD14, SPP1, SLC37A2, LILRA1, LILRB1, HLA-DRB9, SIGLEC16, RNASE6,
SLC1A3, FCGR1A, CXCL8, CMKLR1, TRPM2, GGTA1P, LYZ, LRRC25, C5AR1, C3AR1, C1QB, CLEC7A, MS4A7, ASCL2, GPR34, OSCAR, TYMP, PLAUR, MILR1, MERTK, CTSZ, DNAJC5B, LINC00996, MPEG1, HMOX1,
SLAMF8, CPVL, CD4, CXCL10, CD86, CSF1R, CCR1, AGR2, PTGES3L-AARSD1, TMEM273, MSLN, PILRA, PLA2G7, HLA-DMB, C1QA, TGFA, HLA-DRA, PRAM1, RUFY4, TNFRSF11A, KCNG2, FOLR2, CALHM6, SIGLEC12, RYR1,
CLEC10A, CASP5, MEFV, LILRA5, LGMN, NCF2, SPIC, GPBAR1, TMEM106A, SLC11A1, RNASET2, MNDA, HLA-DOA, VSIG4, CYBB, TMEM150B, ADGRE1, SPI1, CLEC4F, MS4A4A, CD209, SLC7A7, RAB39A, LILRB3, HRH1,
NLRP3, SECTM1, RN7SL473P, NLRC4, P2RY12, UNC93B1, NFAM1, CFD, MX2, HLA-DPB1, MS4A14, HLA-DPA1, TLR6, SLC7A8, CD5L, CD300LF, TREM2, SIRPB2, FGD2, MS4A6A, FCGR1BP, RN7SL138P, SIGLEC14, ADGRE2, CD33,
SIGLEC8, CYTH4, LILRA6
